PDX1 (Saccharomyces cerevisiae): relations recorded in curated interaction databases

PDX1 interacts with CCT3 (BioGRID) [PMID 18511909]; COX20 (BioGRID) [PMID 27550809]; MSS51 (IntAct) [PMID 16429126]; NOB1 (IntAct) [PMID 16429126]; PDB1 (IntAct/BioGRID) [PMID 11805826, 16429126]; RPL27A (IntAct) [PMID 16429126]; RPL30 (IntAct) [PMID 16429126]; RPL7A (IntAct) [PMID 16429126]; SSA1 (IntAct) [PMID 19536198, 23217712]; SSA2 (IntAct) [PMID 19536198]; TOM1 (BioGRID) [PMID 27552055].
PDX1 is affected by FAD (IntAct) [PMID 9038189, 9123965, 12756305, 14681455, 18180296]; thiamine(1+) diphosphate(3-) (IntAct) [PMID 9038189, 9123965, 12756305, 14681455, 18180296].
PDX1 is in a complex with PDB1 (IntAct) [PMID 9038189, 9123965, 12756305, 14681455, 18180296].